Organism: Mus musculus
Source: miEAA, miRWalk GO mature

microRNAs (9):
- mmu-miR-23b-3p
- mmu-miR-34b-5p
- mmu-miR-363-3p
- mmu-miR-7b-5p
- mmu-miR-124-3p
- mmu-miR-181a-5p
- mmu-miR-9-5p
- mmu-miR-1a-3p
- mmu-miR-16-5p

microRNA set: GO0061309 cardiac neural crest cell development involved in outflow tract morphogenesis
